microRNA set: ATP6V1A
Species: Homo sapiens
Database: miEAA, NPInter mature

microRNAs (63):
hsa-miR-26a-2-3p hsa-miR-548c-3p hsa-miR-549a-3p hsa-miR-769-3p hsa-miR-218-1-3p hsa-miR-199a-3p hsa-miR-206 hsa-miR-513a-3p hsa-miR-514b-3p hsa-miR-613 hsa-miR-7-1-3p hsa-miR-4261 hsa-miR-1202 hsa-miR-183-3p hsa-miR-4770 hsa-miR-583 hsa-miR-199b-3p hsa-miR-630 hsa-miR-196b-3p hsa-miR-626 hsa-miR-10b-3p hsa-miR-27a-3p hsa-miR-27b-3p hsa-miR-302c-3p hsa-miR-513c-5p
hsa-miR-361-3p hsa-miR-320b hsa-miR-196a-3p hsa-miR-320d hsa-miR-1244 hsa-miR-138-2-3p hsa-miR-320a-3p hsa-miR-1-3p hsa-miR-650 hsa-miR-539-5p hsa-miR-605-5p hsa-miR-17-3p hsa-miR-20b-3p hsa-miR-106a-3p hsa-miR-1321 hsa-miR-3126-3p hsa-miR-548g-3p hsa-miR-320c hsa-miR-3173-3p hsa-miR-3166 hsa-miR-891b hsa-miR-216a-3p hsa-miR-448 hsa-miR-3143 hsa-miR-7-2-3p
hsa-miR-197-3p hsa-miR-3129-5p hsa-miR-26a-1-3p hsa-miR-211-5p hsa-miR-106b-3p hsa-miR-548m hsa-miR-33a-3p hsa-miR-186-3p hsa-miR-6088 hsa-miR-142-3p hsa-miR-569 hsa-miR-367-3p hsa-miR-143-3p
